TG(18:3(9Z,12Z,15Z)/20:2n6/20:5(5Z,8Z,11Z,14Z,17Z))
Homo sapiens, Harmonizome dataset HMDB Metabolites of Enzymes

Link: http://www.hmdb.ca/metabolites/HMDB55270
Set type: metabolite
Association: protein-metabolite associations by manual literature curation
Measurement: association by literature curation

Genes (34):
DGAT1 CETP CD36 DGAT2 PNLIPRP2 APOE MOGAT3 MOGAT2 APOA1 CPT1A LIPF MTTP CPT2 LPL APOA5 PLB1 APOC3 P4HB LIPE CEL LIPA PNLIPRP1 MOGAT1 MGLL CPT1B
APOA4 PNPLA4 LIPG APOB CES1 PNPLA3 PNLIP LIPC SLC27A1
